Set1C/COMPASS complex
Schizosaccharomyces pombe, Gene Ontology annotations

A conserved protein complex that catalyzes methylation of histone H3. In Saccharomyces the complex contains Shg1p, Sdc1p, Swd1p, Swd2p, Swd3p, Spp1p, Bre2p, and the trithorax-related Set1p; in mammals it contains the catalytic subunit (SETD1A or SETD1B), WDR5, WDR82, RBBP5, ASH2L/ASH2, CXXC1/CFP1, HCFC1 and DPY30.

Identifier: GO:0048188
Synonyms: COMPASS complex; Set1/COMPASS complex; Set1C
Parent terms: is a histone methyltransferase complex
Aspect: cellular component
Evidence codes: IBA biological aspect of ancestor; IDA direct assay; IEA electronic annotation; NAS non-traceable author statement

Genes annotated directly (8):
- swd2 (Set1C complex subunit Swd2.1): part of, IDA PMID:12488447; NAS PMID:25356590; IBA
- shg1 (Set1C complex subunit Shg1): part of, IDA PMID:12488447; NAS PMID:25356590
- swd3 (Set1C complex WD repeat protein Swd3): part of, IDA PMID:12488447; NAS PMID:25356590; IBA
- ash2 (Set1C complex and Lid2 complex subunit Ash2-trithorax family): part of, IDA PMID:12488447; NAS PMID:25356590; IEA; IBA
- sdc1 (Set1C complex and Lid2 complex subunit, Dpy-30 domain Sdc1): part of, IDA PMID:12488447; NAS PMID:25356590
- swd1 (Set1C complex subunit Swd1): part of, IDA PMID:12488447; NAS PMID:25356590; IEA; IBA
- set1 (histone H3-K4 methyltransferase Set1): part of, IDA PMID:12488447; NAS PMID:25356590; IEA; IBA
- spf1 (Set1C PHD finger subunit Spf1): part of, IDA PMID:12488447; NAS PMID:25356590; IEA; IBA
